GO term: cell-cell adhesion mediated by integrin
Species: Gallus gallus
Database: Gene Ontology annotations
Description: The attachment of one cell to another cell via an integrin, a heterodimeric adhesion receptor formed by the non-covalent association of particular alpha and beta subunits.
Identifier: GO:0033631
Synonyms: cell-cell adhesion mediated by integrin complex
Parent terms: is a cell adhesion mediated by integrin; is a cell-cell adhesion
Aspect: biological process
Evidence codes: IBA biological aspect of ancestor; IEA electronic annotation

Genes annotated directly (1):
- ADAM9 (ADAM metallopeptidase domain 9): involved in, IBA; IEA

Genes annotated directly: involved in, IEA (5):
- ITGA2B (integrin subunit alpha 2b)
- ITGB2 (integrin subunit beta 2)
- ITGA4 (integrin subunit alpha 4)
- ITGB3 (integrin subunit beta 3)
- ITGB1 (integrin subunit beta 1)
